TG(20:1(11Z)/14:0/18:3(9Z,12Z,15Z))
Homo sapiens, Harmonizome dataset HMDB Metabolites of Enzymes

Link: http://www.hmdb.ca/metabolites/HMDB50312
Set type: metabolite
Association: protein-metabolite associations by manual literature curation
Measurement: association by literature curation

Genes (34):
- LIPC (lipase C, hepatic type)
- APOA4 (apolipoprotein A4)
- MOGAT3 (monoacylglycerol O-acyltransferase 3)
- MGLL (monoglyceride lipase)
- PNPLA3 (patatin like domain 3, 1-acylglycerol-3-phosphate O-acyltransferase)
- LIPG (lipase G, endothelial type)
- APOA5 (apolipoprotein A5)
- APOB (apolipoprotein B)
- SLC27A1 (solute carrier family 27 member 1)
- MOGAT2 (monoacylglycerol O-acyltransferase 2)
- LIPF (lipase F, gastric type)
- DGAT1 (diacylglycerol O-acyltransferase 1)
- CES1 (carboxylesterase 1)
- PNPLA4 (patatin like domain 4, phospholipase and triacylglycerol lipase)
- APOE (apolipoprotein E)
- PNLIP (pancreatic lipase)
- LIPA (lipase A, lysosomal acid type)
- CPT1A (carnitine palmitoyltransferase 1A)
- PLB1 (phospholipase B1)
- APOC3 (apolipoprotein C3)
- MOGAT1 (monoacylglycerol O-acyltransferase 1)
- CEL (carboxyl ester lipase)
- CPT2 (carnitine palmitoyltransferase 2)
- CETP (cholesteryl ester transfer protein)
- LIPE (lipase E, hormone sensitive type)
- PNLIPRP1 (pancreatic lipase related protein 1)
- CPT1B (carnitine palmitoyltransferase 1B)
- MTTP (microsomal triglyceride transfer protein)
- DGAT2 (diacylglycerol O-acyltransferase 2)
- APOA1 (apolipoprotein A1)
- P4HB (prolyl 4-hydroxylase subunit beta)
- LPL (lipoprotein lipase)
- CD36 (CD36 molecule (CD36 blood group))
- PNLIPRP2 (pancreatic lipase related protein 2 (gene/pseudogene))
